cerebellum vasculature morphogenesis
Homo sapiens, Gene Ontology annotations

The process in which the vasculature of the cerebellum is generated and organized.

Identifier: GO:0061301
Parent terms: is a anatomical structure morphogenesis; part of cerebellum development; part of cerebellum vasculature development
Aspect: biological process
Evidence codes: IEA electronic annotation

Genes annotated directly (1):
- FZD4 (frizzled class receptor 4): involved in, IEA
